Organism: Saccharomyces cerevisiae
Source: ChIP-Atlas target genes
Method: ChIP-seq peaks within 1 kb of the transcription start site, averaged over public experiments; at most 1,000 genes are listed

Genes ranked by mean peak score (1000):
YNR077C YML133C YHR218W YBL111C YHL049C YER189W YRF1-8 YRF1-5 YRF1-1 YLR462W YLL066C YEL075C YPR203W YPR202W YFL065C YFL064C YLL066W-B YFL068W YER190C-B RPL2B YRF1-7 YRF1-6 YRF1-3 YRF1-2 YLR162W
YLR161W YLR159W YLR156W RRT15 MAM3 GPD2 GPD1 ATG19 YGL188C-A RPS26A COX4 YCR024C-B PMP1 RPS1A YCR108C MIT1 GCN4 TEF2 TEF1 GAG1 YLR406C-A RPL31B RPS24A TCP1 CCT6
YOL166W-A ZTA1 RPS11B FMP23 YFR057W RPL17B ATG27 RPL1B RPL1A MRM2 YLR464W YEL076C-A YEL076C YEL073C RPL19A AAC3 YDR524C-B SNA2 RBA50 AGE1 RPS30A RPS25B NUP2 RPS16A RPL13B
POP5 FUN19 BBC1 YPR137C-A YPL257W-A YML040W YLR256W-A YLR227W-A YLR157C-A YJR029W YJR028W YJR026W YGR027W-B YGR027W-A YER137C-A YDR365W-A YDR261C-D YAR010C RPS25A TEM1 RPS1B RPL23A YLR264C-A RPS28B RPL16B
RPL11A PRE2 UTP6 RPS18A RPL24B YKL096C-B CWP2 UTR5 MTC7 HYP2 ANP1 RPL35B RPL35A ARL1 ARF2 ARF1 RPS7A RKI1 RPS19B RPS6B RPS6A HOG1 CCW12 VHR1 RGI2
RPL42B RPL36A CHS7 YOR342C VPS73 RPL28 RPL27A RPS4B MNL1 RPS27A RPL40B MLP1 RAP1 TDA3 YOR292C RPS10A YJR146W RPS4A HMS2 SER1 RPS30B RPS26B FYV12 COM2 COS3
COS2 MRX19 RPL41A TKL2 RPL18A YKR041W UTH1 BDF1 YLR326W RPL38 YHL015W-A RPS20 DUR3 RPL13A YGK3 RPL25 SNQ2 RPL36B GIC2 MNN4 YML6 RPS17A RPS12 SWI1 IRC15
RFT1 PIM1 HAP3 PCL1 RPS9B RPL6A RPL21A SRF1 RPL41B YKL183C-A LOT5 FAS1 TYE7 HXT5 RPL12B SLX8 RPL23B YHR033W SLS1 RRN5 PUT1 RPL8B RPL7A FPS1 RPS0B
FRE8 SRL1 ENV9 UGO1 RPL27B RPL32 ROX3 RPS2 MON1 SPO20 SOK2 NAB3 GUP2 COA2 ERG5 GTA1 IES6 GLY1 RPL16A RPL11B MRP13 PMP3 VMA6 RPL6B AFT1
SOP4 RPS14B YGR117C RPS23A SKN1 TSR1 RPS29B RNR4 YGL007C-A PMA1 ZEO1 SHR5 MDY2 RPS22A RPL39 TIM21 RPL26B QDR2 YBL029W YBL029C-A GAT1 FRS2 YKL063C MSN4 CSM2
RSM10 ENA1 YGR050C SCM4 FMP48 GID8 GAT2 YJL028W YJL027C VPS53 RNR2 RPL12A CLN1 YPR063C ROX1 UFO1 RPM2 YER137C RPS9A RPL21B CLN2 BBP1 SWC5 UBP9 ENO2
ENO1 NTC20 RPL34B MMF1 YMR230W-A RRP5 RPS10B YMR265C RSN1 SFG1 EXG1 DDR2 MIM1 MDM38 LAG2 DCD1 RPL33B HES1 DFR1 YOR365C SCP1 RAD17 YNL042W-B BOP3 RPL22B
RPL26A YOR072W-B SGO1 SDH9 ASI1 TCM62 SEC10 RPS31 SSA1 HAP4 ERD2 EFB1 TEC1 RPS16B ARF3 YGL039W YOL038C-A RPS15 RPP2A CDC42 SEC59 TSR4 SIS2 AIM29 RSM26
NUP192 AIM25 WSC4 OCA5 SED1 RPS23B NAT3 YOR302W CPA1 TRX1 THI20 PDC1 RPS5 NDL1 HAP1 MRS3 PHM7 ADH1 MHF1 DUF1 TDH3 RPL40A MLP2 YOR394C-A PDR5
PGM2 PGM1 AMN1 URA4 FCF1 YOR192C-C YER138W-A RML2 BUD31 YGR109W-B YGR109W-A CLB6 RPL14B SNU56 LEU2 IMD2 HIS2 AMD2 STE23 ECM19 CCW14 YIL055C YIL054W GPP1 STF1
RPP1B KCC4 AGP1 ERG25 SCW10 FKS3 MLH2 HIS4 HHT2 HHF2 UBI4 THI4 RUB1 ENT4 RPL30 RPL24A ZPR1 YGR210C RPS19A YMR247W-A RPL37B RPA34 RKR1 PLM2 VOA1
RPS29A REH1 MCM3 TIP1 YDL009C APC11 ARO5 MDJ1 HSP12 TPO1 REC8 HAA1 SPO24 SKS1 RMI1 YPR158W-A YOR142W-B YOR142W-A YOL103W-A YMR051C YMR050C YML045W-A YGR161C-C YGR038C-A YER160C
YER159C-A YDR316W-A YDR098C-A YBR012W-A RAD7 FBP1 FAR3 YMR046C YMR045C YBL005W-B YBL005W-A YMR242W-A RPL20A KEX1 ARO8 UBC9 UBC5 TGL2 MSC6 GDS1 PRY1 DUR12 RPS27B GRX3 ECM12
YPR137C-B YPL257W-B YNL054W-A YLR157C-B YJR027W YER138C YDR261C-C YLR410W-B YLR410W-A YGR161W-B YGR161W-A YFL002W-B YFL002W-A YDR210W-B YCL020W YCL019W BCL1 YNL034W RPS7B FKS1 YOR289W VMA3 OST5 NCE103 MTC3
MPD1 CUS2 TYW3 GCN20 RPH1 NAT4 MOT3 CCA1 RXT3 RPL31A PTK2 APS2 FET3 AAC1 YDL007C-A RPT2 CAR1 RRT5 RPL2A PTR3 HOM6 CYR1 CTK2 CDC14 ARP10
YOL107W INO4 RPS3 YPR158W-B YML045W YDR316W-B PMD1 GLC7 YVC1 YKU70 YBL028C TCB1 SLO1 RPL19B RIT1 PRE1 ISC10 ECM30 DIF1 CAR2 ATP1 UBC8 UBC12 UBC11 SPT7
PEX25 YPR158C-C YOL103W-B YML039W YLR159C-A YLR157C-C YLR156C-A YLR154C-H RTA1 RPS0A COG8 PPT1 ASN2 YIL102C RPL15B HCM1 YDR365W-B SEM1 RPS11A CHO1 UTP20 UGA4 RPS21B LCB3 SUR1
LCL1 LSM5 FTR1 PCL2 RPL5 COX11 YPR108W-A YOP1 YML054C-A YML053C UTP22 SPO13 RPS8B MNT3 AST2 YGR174W-A CBP4 YPR158C-D PMT7 KRE6 YPL060C-A YJL114W YHL009W-B YHL009W-A URA10
SGT2 CSI2 ASF1 NOT5 YOL019W-A TOS7 SES1 ATG31 ALD6 YNG1 RPL3 SNF11 IPT1 DFP3 SAT4 MRPS35 GTR2 RPA135 MUD1 TAL1 ILV5 YGR161C-D YBR012W-B TIF4631 YKL068W-A
TEN1 LOT6 FBA1 BLI1 YLL067C VPS71 BUR6 YOR387C PGK1 NPR3 CLB5 MET17 JJJ2 YHR175W-A YHR173C CTR2 CIT1 YLR227W-B ADY4 YOR192C-B YDR034C-D YDR034C-C YAP3 TRM12 SSM4
RSR1 MRPS8 GMC1 GIS4 AIM36 RPS17B ADA2 HIT1 PCL5 MSP1 ERG7 PRK1 PDS5 BMT5 ATP25 ACO2 YGR038C-B YDR098C-B GCD6 LDB18 FRE6 COF1 TMA10 NMA1 YDR170W-A
SEC7 RPL17A YDR034C-A VEL1 PTP3 MSS1 MRPL3 ISD11 ERV15 BUD9 TDH2 RBP95 MRX18 RPT6 PRP6 ALG13 ERP2 YFR035C YDL022C-A PSA1 PHO4 DIA3 CYT1 CDC26 YOR161C-C
RPS14A PNS1 HYM1 EMP24 CLU1 BPH1 RPL10 RFU1 FMP25 BUD20 GOT1 AAT2 SDS23 OLE1 YPR159C-A SBP1 RPL8A GPH1 YKT6 PFS1 PEX1 MIA40 TIM9 THI21 SMT3
SDH7 GNP1 IAT4 YBR013C VPH2 UBA2 SBA1 GRX7 ARG80 ARA2 TIM10 STE6 CBT1 YDR262W ORM1 SPT8 ERG3 SLU7 AQY1 YAP6 SWM1 SFT1 RPL14A IXR1 YBL071C-B
RPS8A KTI11 AST1 YNL018C SPI1 PUB1 PAN1 MIC19 DCV1 BCH2 SCW11 NDE1 PHO23 CYC3 CLN3 MDV1 ADH3 APS3 YHR007C-A SOD2 ERG11 HXT3 POC4 KES1 TIM13
RPL33A MPF1 NSR1 HKR1 SVP26 YNL162W-A RPL42A RIA1 YJR056C SRO9 GFD2 CDC8 YAL037W YAL037C-A TOS4 RPL37A RGS2 MIP6 CDC19 YDR261W-B YDR261W-A YNL146W AMK1 MFA2 BTN2
GND2 COQ6 ERV1 KAE1 PRM8 ERV14 YPR148C NCE102 YER158C SNX4 RPS13 AIM7 SCW4 PDR15 MRP20 CSR2 APL4 SUN4 RPL9B LYS20 CLB1 PCL8 COS111 ESF1 AHP1
COG2 TOS3 SSF2 DPH6 CPP3 ARO3 YIR018C-A UPS2 MIX23 CRH1 YOR316C-A FAA1 YCH1 PCT1 INP2 EST3 ADR1 ADE3 TPI1 RPC17 REV1 CGR1 YMR206W RHB1 PFK2
GLN1 MSH4 RPI1 RHO3 POL32 PSH1 YOR192C-A YJL077W-B YJL077W-A TPO2 PRY3 PEX27 NET1 KRE33 ICS3 FYV6 CBF2 SPO19 MSB2 DOT6 PUT4 CIN1 YLR108C YCS4 SIP4
PAM16 ENB1 DPB11 AVT4 YEF3 SSP120 SGV1 CIS3 YOR131C SER3 ASC1 YHR054C CUP1-2 CUP1-1 SPO77 RPP0 YNL284C-B YNL284C-A RPL43B PDR16 NAG1 IMO32 GSC2 SFP1 DUS3
ADP1 CMC4 STP4 SIT4 PPX1 MSN2 CCS1 SLM4 ECM33 RRG1 QCR6 GAS1 GSR1 YLR030W TVP15 RPL15A CTS1 ADE16 VMA5 TEF4 MRPL10 FPT1 YEL023C RAS1 PRY2
GEA2 CRC1 CIN5 HSP150 SSA2 POM33 YER188C-A BUD22 SRP102 SIM1 NOC4 ASN1 YPL068C RGL1 MRPL15 YNL054W-B POR1 MCD4 YOL155W-A YOR032W-A YNL190W YJR115W SSN8 RSM7 RSF2
RPL4A MNN1 KSH1 KNH1 HSP78 HMS1 EFM3 EDS1 YIR016W RPR2 OM14 HTA2 HTA1 ADK1 SPO73 FRD1 CUP9 ACA1 HXT1 YTM1 FSF1 MFM1 YLR412C-A INA1 YHR214C-C
YHR214C-B SAH1 UTR2 GPM1 YNL208W NDJ1 YAP1 ERG6 RHO5 AAR2 YKU80 AXL2 NCA3 GPR1 CAF40 PIR1 STE2 SFC1 RAD16 MMS2 MAD1 HOR7 CYC8 PAU17 PUF6
ITR1 CLB2 SOL4 RPL4B PSF1 NVJ2 MGA1 PPA2 IPP1 HHT1 YRA1 YJL047C-A UBX6 DBP2 PCL10 SIW14 RPL22A BMT6 PHD1 MRH1 SSU72 YLR154C-G TAR1 YOX1 TSA1

Factor: MED7 (mediator complex subunit MED7)
